abnormal cerebellar layer morphology
Mus musculus, Mouse Genome Informatics, Mammalian Phenotype annotations of single-gene genotypes

any structural anomaly of the laminar structure of the cerebellar cortex comprising the gray matter of the cerebellum

Identifier: MP:0009956
Parent terms: is a abnormal cerebellar cortex morphology
Child terms with annotated genes: abnormal cerebellar Purkinje cell layer morphology (215); abnormal cerebellar granule layer morphology (89); abnormal cerebellar molecular layer (65)

Genes whose perturbation gives this phenotype (12):
- Rora (RAR-related orphan receptor alpha): Rora<sg>/Rora<sg> PMID:4673255; Rora<sg>/Rora<sg> PMID:641237; Rora<sg>/Rora<+> PMID:1511513
- Pomk (protein-O-mannose kinase): Pomk<Gt(OST243203)Lex>/Pomk<Gt(OST243203)Lex> PMID:21746835
- Dab1 (disabled 1): Dab1<scm-5J>/Dab1<scm-5J>
- Bicd2 (BICD cargo adaptor 2): Bicd2<tm1.1Hgrd>/Bicd2<tm1.1Hgrd> PMID:24614806
- Bmi1 (Bmi1 proto-oncogene, polycomb ring finger): Bmi1<tm1Brn>/Bmi1<tm1Brn> PMID:7926765
- Apc2 (APC regulator of WNT signaling pathway 2): Apc2<tm1Mno>/Apc2<tm1Mno> PMID:22573669
- Gpr37l1 (G protein-coupled receptor 37-like 1): Gpr37l1<tm1.2Gtva>/Gpr37l1<tm1.2Gtva> PMID:24062445
- Marveld1 (MARVEL (membrane-associating) domain containing 1): Marveld1<tm1.2Liy>/Marveld1<tm1.2Liy> PMID:30250269
- Ugt1a2 (UDP glucuronosyltransferase 1 family, polypeptide A2): Ugt1<tm1.1Afmu>/Ugt1<tm1.1Afmu> PMID:22094718
- Rpl27a (ribosomal protein L27A): Rpl27a<Sfa>/Rpl27a<+> PMID:21674502
- Unc5c (unc-5 netrin receptor C): Unc5c<rcm>/Unc5c<rcm> PMID:9550145
- Edaradd (EDAR associated via death domain): Edaradd<cr>/Edaradd<cr> PMID:896803

Further genes annotated to more specific terms (251):
Mapk8ip2, Cers2, Clcn7, Atoh1, Prkcg, Wdr81, Pi4k2a, Cp, tmgc4, Aars1, Kif14, Slc9a6, Clcc1, Atp1b2, Plaa, Usp14, Bcl2l2, Prnp, Eef1a2, Cbll, Prex2, Cdk5r1, Galt, nmf63, Acp2,
Coq8a, Qki, Atp6v0a1, Atp7a, Gmppa, Smpd1, Mtcl1, nr, Hsd17b4, Psap, Gli3, Shank2, Ass1, ag, Aifm1, Atxn1, Map2, Nr1d1, Ndufa1, fm, Gnptab, Foxp2, Rmdn3, Prmt8, Map1b,
Lyst, Atxn2, Ap5z1, Atxn3, Casp3, Dpysl5, Aff1, Thrb, Gm2a, Cacna1g, mea, Pitpna, Cmya5, Stk38l, Sacs, Gjc2, Ap4b1, Erbb3, Fgf17, Cadps2, Cstb, Hgsnat, Matr3, Cntn1, Ebf2,
Zfp423, Dgkg, Myo5a, bella, Camk4, Fbxo41, Srrm3, Ptf1a, Ugt8a, Reln, Fzd4, Stub1, Ahi1, Sun1, Rogdi, Pvalb, Fa2h, Cend1, Nfib, Egfr, Idua, Ip6k3, Pianp, Eif2b5, Il1rapl1,
Cbln1os, Akt3, hpc, Cln3, Hgs, Abl1, Acer3, Plp1, Plxna2, Inpp5a, Tubb4a, Prkab1, Tmem176b, Inpp4a, Atp2b2, Aga, Lpin2, Afg3l2, Klhl1, Pura, Pex2, Sgce, Cbln1, Stard9, Npc2,
Lgi1, Skor2, Cacna2d2, Agtpbp1, Pdyn, Ca8, Sparcl1, Rreb1, Ppt1, Gnpat, Grid2, Scn8a, nd, Glrb, BY367451, Ntrk2, Trim2, Scyl1, Slc25a46, Trpc3, stu, Atm, Epm2a, Akap12, Cers1,
Crybb2, Hivep2, Golga2, Npc1, Zfyve26, Hexb, B4galt2, Trp53, Rnu2-8, Mecp2, Cacna1a, Htra2, Atf2, Sptbn2, Gas1, Zfp212, Ccr10, Cit, Atxn7, Vim, Grin2c, Micu1, Kl, Ank3, Pfdn5,
Lrp8, Mthfr, Ireb2, Tpp1, Lmnb2, Immt, Nfia, Pax6, Sema4c, Arsg, Tor1a, Cntnap1, Arsa, Ccnd2, Sorcs2, Cdkn2c, Dner, Als2, Cxcr4, Ncoa1, Adgrg1, Adamts4, Tnik, Kndc1, Phyhipl,
Spg11, Map1a, Rb1, Chp1, Ctnna2, Abcd2, Taco1, Dab2ip, Serpine2, Elp2, Chmp1a, Clec16a, Acbd5, Herc1, Kcnj6, En2, Susd4, Btbd9, Ppt2, Enho, Wwox, Glb1, Sumf1, Pou1f1, Fmr1,
Ank1, Ndufs4, Wdr45, Mid1, Naglu, Sil1, Phyh, Ankfy1, tip, Arcn1, Slc1a3, Fuca1, Herc2, Astn1, Neurod4, pogo, Mast1, Dnm1, Ptch1, Myh10, Plxnb2, Pafah1b1, Slc9a1, Ube4b, Morc2a,
Krt1
